# abnormal kinetochore organization

Organism: Schizosaccharomyces pombe
Source: PomBase single-locus phenotype annotations

A cellular process phenotype observed in the vegetative growth phase of the life cycle in which kinetochore organization is abnormal. Kinetochore organization results in the assembly, arrangement of constituent parts, or disassembly of the kinetochore, the chromosomal attachment point for the spindle microtubules.

Genes whose perturbation gives this phenotype (1):
- cnp1 (centromere-specific histone H3 CENP-A): cnp1-GFP (fusion_or_chimera, Overexpression, microscopy) PMID:25298518

Identifier: FYPO:0000807
Synonyms: abnormal kinetochore organisation; abnormal kinetochore organization during vegetative growth
Parent terms: is a abnormal cellular component organization during vegetative growth
